Disease: Female Genital Diseases
Species: Homo sapiens
Database: DisGeNET, all sources
UMLS: C0017411
Class: Disease or Syndrome

Score below 0.1, mostly text-mined (21):
- CYP2B6 (cytochrome P450 family 2 subfamily B member 6)
- MUC16 (mucin 16, cell surface associated)
- CCNE1 (cyclin E1)
- CYP1A1 (cytochrome P450 family 1 subfamily A member 1)
- CYP1A2 (cytochrome P450 family 1 subfamily A member 2)
- CYP19A1 (cytochrome P450 family 19 subfamily A member 1)
- FGR (FGR proto-oncogene, Src family tyrosine kinase)
- HOXA10 (homeobox A10)
- IGFBP2 (insulin like growth factor binding protein 2)
- IL6 (interleukin 6)
- CXCL8 (C-X-C motif chemokine ligand 8)
- LGALS9 (galectin 9)
- MPO (myeloperoxidase)
- S100A7 (S100 calcium binding protein A7)
- SMN1 (survival of motor neuron 1, telomeric)
- SMN2 (survival of motor neuron 2, centromeric)
- SULT1A1 (sulfotransferase family 1A member 1)
- ADAM17 (ADAM metallopeptidase domain 17)
- NCOA2 (nuclear receptor coactivator 2)
- WNT4 (Wnt family member 4)
- MIR590 (microRNA 590)
